Organism: Mus musculus
Source: Rat Genome Database disease ontology annotations
Evidence codes: IAGP association of genotype and phenotype; ISO sequence orthology

Genes annotated directly (2):
- Tmc1 (transmembrane channel-like gene family 1): IAGP from MouseDO; ISO from CTD; ISO from OMIM; 1 more
- Myo7a (myosin VIIA): ISO from ClinVar PMID:16449806

Disease: autosomal recessive nonsyndromic deafness 7
An autosomal recessive nonsyndromic deafness that is characterized by prelingual onset with severe to profound, stable hearing loss and has material basis in mutation in the TMC1 gene on chromosome 9q21.
Identifier: DOID:0110520
Synonyms: autosomal recessive deafness 11; autosomal recessive deafness 7; AUTOSOMAL RECESSIVE NONSYNDROMIC HEARING LOSS 7; DFNB11; DFNB7
Parent terms: is a autosomal recessive nonsyndromic deafness
